# MAP3K21 (mitogen-activated protein kinase kinase kinase 21)

Organism: Homo sapiens
Source: KEA3, STRING.bind library
Content: physical partners from STRING

Interacting proteins (23):
SH3PXD2A, GRID2IP, KIF13B, CYLD, PLEKHA7, MAGI3, PDZD2, LRFN1, MAGI1, SGK3, CDK16, TLR4, INPP5E, LNX1, RALGPS2, KIF1C, IGDCC3, A1BG-AS1, DLG5, PDPK1, BIRC6, PATJ, CASK
